Organism: Macaca mulatta
Source: Gene Ontology annotations
Aspect: biological process
Evidence codes: IEA electronic annotation

Genes annotated directly (3):
- SNCA (synuclein alpha): involved in, IEA
- PIAS1 (protein inhibitor of activated STAT 1): involved in, IEA
- EIF4G1 (eukaryotic translation initiation factor 4 gamma 1): involved in, IEA

Further genes annotated to more specific terms (56):
PRKCH, AGR2, PRKACA, ARF6, EPB41L2, WNK3, PLS1, PDPK1, ZDHHC5, KIF5B, NUMA1, PRKCI, TNF, RACK1, EPHA2, RANGRF, ATP2B4, TREM2, DLG1, VIL1, CNST, RAMP3, PRNP, NKD2, WNT3A,
EGFR, SQSTM1, DPP10, STAC, ARHGEF16, PGRMC1, ACSL3, STAC2, PRKCE, CIB1, CLIP3, LGALS3, CNPY4, GNAI1, GPSM2, ATP2C1, SPTBN1, CLN3, RHOG, STAC3, LRP1, EPB41, DSG1, AKAP5, STX3,
ITGA3, AKT1, EPHA3, PKP1, ITGB1, GPER1

GO term: positive regulation of protein localization to cell periphery
Any process that activates or increases the frequency, rate or extent of protein localization to cell periphery.
Identifier: GO:1904377
Synonyms: up regulation of protein localization to cell periphery; up-regulation of protein localization to cell periphery; upregulation of protein localization to cell periphery
Parent terms: is a positive regulation of protein localization; is a regulation of protein localization to cell periphery
Regulates: positively regulates protein localization to cell periphery
Child terms with annotated genes: positive regulation of protein localization to plasma membrane (51); positive regulation of protein localization to cell cortex (5)
